Organism: Saccharomyces cerevisiae S288C
Source: Gene Ontology annotations
Aspect: biological process
Evidence codes: IMP mutant phenotype

Genes annotated directly (2):
- DIA2 (DNA-binding SCF ubiquitin ligase subunit DIA2): involved in, IMP PMID:25342810
- CDC48 (AAA family ATPase CDC48): involved in, IMP PMID:25342810

GO term: mitotic DNA replication termination
Any DNA replication termination involved in mitotic cell cycle DNA replication.
Identifier: GO:1902979
Synonyms: DNA replication termination involved in mitotic cell cycle DNA replication
Parent terms: is a nuclear DNA replication termination; is a mitotic cell cycle process; part of mitotic DNA replication
